detection of bacterium
Homo sapiens, Harmonizome dataset GO Biological Process Annotations 2015

The series of events in which a stimulus from a bacterium is received and converted into a molecular signal. (Gene Ontology, GO_0016045)

Link: http://amigo.geneontology.org/amigo/term/GO:0016045
Set type: biological process

Genes (9):
PGLYRP4, PGLYRP1, CD1D, PARG, NOD2, PGLYRP2, PGLYRP3, NOD1, NLRC4
